MP_ABNORMAL_ESOPHAGEAL_SMOOTH_MUSCLE_MORPHOLOGY
Mus musculus, MSigDB 2026.2.Mm, Mammalian Phenotype Ontology

any structural anomaly of the nonstriated, involuntary muscle tissue lining the esophagus

Exact source: MP:0003159

Members (5):
- Col19a1 (collagen, type XIX, alpha 1)
- Fendrr (Foxf1 adjacent non-coding developmental regulatory RNA)
- Gli2 (GLI-Kruppel family member GLI2)
- Hoxc4 (homeobox C4)
- Lmna (lamin A)
